Gene list: PMC2718437__F4a
Species: Homo sapiens
Database: Harmonizome dataset PFOCR Pathway Figure Associations 2023
Description: Gene Expression Changes during the Development of Acute Lung Injury Role of Transforming Growth Factor B (Pathway Figure Optical Character Recognition, )
Study: PMC2718437
Link: https://pfocr.wikipathways.org/figures/PMC2718437__F4a.html
Set type: pathway

Genes (8):
- PLAU (plasminogen activator, urokinase)
- PLAUR (plasminogen activator, urokinase receptor)
- SERPINB2 (serpin family B member 2)
- PLG (plasminogen)
- MET (MET proto-oncogene, receptor tyrosine kinase)
- PLAT (plasminogen activator, tissue type)
- SERPINF2 (serpin family F member 2)
- SERPINE1 (serpin family E member 1)
